Disease: combined immunodeficiency-hypogammaglobulinemia-skeletal anomalies syndrome due to IKBKA deficiency
Species: Homo sapiens
Database: GenCC gene-disease validity submissions
Identifier: MONDO:0979315

Genes (1):
- CHUK (component of inhibitor of nuclear factor kappa B kinase complex): supportive (autosomal dominant, Orphanet) PMID:34533979 PMID:39812688
